LNZ308
Homo sapiens, Harmonizome dataset DepMap CRISPR Gene Dependency

Glioblastoma cell line (Cancer Dependency Map)

Link: https://depmap.org/portal/cell_line/ACH-000760
Set type: cell line
Association: gene-cell line associations by sensitivity of cell line to gene knockdown
Measurement: relative cell proliferation

Genes (295):
PRDM15, LDAH, CGN, RTL8A, INHBC, SOX18, ACP6, DTX3, SLC6A5, IGHMBP2, PUS7L, LCE3E, GOLPH3L, HRNR, EHD1, DUSP28, MRGPRF, FGF19, ARHGAP9, CALCB, ANXA9, GJA5, CIDEC, ECM1, SPACA1,
SYNJ2, SPR, HTN1, PROCR, FKBP5, TMEFF2, INPP4A, RAD54L2, C2CD4D, STAT3, ATP9B, TIPE2, SLF1, MTFR1L, BPIFA1, RORC, RAB15, OR4A16, NDNF, HP1BP3, ADRA1D, GLI1, GNGT2, FGF3, PYGM,
RNF149, SAXO5, CTIF, PEMT, RAB11FIP3, PDE3B, KLK12, NR1H4, LRP3, BOLA1, RIIAD1, TMEM35A, HCK, IRAK4, PPP1R15A, SIDT2, NHSL3, PDE2A, NFAM1, OTUD7B, PLA2G4B, LTBP3, MFSD1, CNEP1R1, PLBD1,
TINAGL1, DNAJC13, ANP32D, THAP12, HCRT, C1QTNF12, ADORA2B, CYP4B1, PRDM2, IGF2BP2, IL38, H2BC18, PRIMA1, ZNF687, AVIL, ENPP5, OR51A2, RUNX3, STK10, MTMR9, WRN, DNAH1, CCDC121, ECHS1, PARP4,
ANKMY1, C3orf52, TAS2R16, GTF3C6, LRRC59, CABP5, RBMS2, AGBL1, TTLL6, THEM5, SCN8A, ARHGEF25, MPRIP, LDHAL6B, CDON, OR52N4, MAP1LC3B, CYP27B1, BBS2, PLEKHM2, ITIH6, TLR9, SSH1, ABCC4, HOXC9,
TSPAN31, ADGRE3, C19orf33, REG1A, NGB, LHFPL1, EPN3, KIAA1549L, EFEMP1, PCNX2, EBPL, SERPINA9, ATP2A3, SLC12A3, MYO1E, SPMIP6, HTATIP2, OTOS, GABPB2, CDC42SE1, DDI2, TIFAB, DHX35, OR11H6, UBL7,
ZNF8, MMP2, DHRS7B, POTEH, ERO1B, TGFBR1, TSPAN15, LAG3, OTUD7A, KCTD13, MCAT, CDC42BPB, HJV, LATS1, TMEM255B, SMOC1, PTGDR, FSCN2, TRAPPC2L, EDA, MYO7B, PDZK1, RNF11, MRPL52, MPO,
PRKAR1A, MOB3A, VDR, SLIT1, ZBTB7A, NSRP1, GRAP2, ZNF20, ALKBH1, STAC2, RFXAP, PXDC1, C3orf38, CNGA4, SNAP25, OR51E2, CYB5D1, GPR4, EMP2, SLC6A20, ARID1A, LHX5, TRIM15, ST6GALNAC2, RYR2,
TAGLN3, CORIN, TRIM25, CFAP141, LEMD2, ZBTB8B, WNT10B, ECRG4, OR4F6, RLIM, CHRNG, SMTNL2, ZNF777, ZNF114, TDP1, NSUN3, DYRK2, CHLSN, TMEM79, FUT7, ENSA, MMACHC, MLKL, LCN12, HSPB9,
OXLD1, ZNF695, CYFIP1, ZNF225, SLC15A4, ODF1, SCRN1, C1QTNF1, SLC35E4, EFHD2, NKD1, TMEM209, CARD19, CFP, AQP8, DDIT3, ATP5PO, BMPER, ULBP3, PTPN7, NPB, STAT1, KRT12, UAP1L1, PTDSS1,
ENPP1, RASGRP2, S100A2, CIMAP2, EIF3L, PRMT3, GET4, SLC48A1, MAP3K5, ARHGEF1, SYK, AGAP2, ELAVL1, MAP3K3, TEAD1, EGLN1, KDSR, CDK13, FGF8, OLFM2, SAGE1, SACS, SOCS6, S100A6, DRAP1,
MPV17L, ADCY2, TAPBPL, EEF2K, DRC3, RGL3, CDC42BPG, NOG, KRT72, NKX2-3, EIF3K, MIMS1, PTCRA, HOXB8, SLC9C2, TMX2, TSFM, XKR8, RNF152, AASDHPPT
